CHEMBL416288
Homo sapiens, DSigDB

Evidence: PubChem bioassay activity

Targets (7):
- THPO (thrombopoietin): Potency 12.5893 uM
- TDP1 (tyrosyl-DNA phosphodiesterase 1): Potency 7.4993 uM
- CYP1A2 (cytochrome P450 family 1 subfamily A member 2)
- VDR (vitamin D receptor): Potency 31.6228 uM
- MAPT (microtubule associated protein tau): Potency 28.1838 uM
- HIF1A (hypoxia inducible factor 1 subunit alpha): Potency 2.5119 uM
- TP53 (tumor protein p53): Potency 10.0 uM; Potency 19.9526 uM; Potency 31.6228 uM
